Organism: Candida albicans SC5314
Source: Gene Ontology annotations
Aspect: biological process
Evidence codes: IEA electronic annotation

Genes annotated directly (2):
- HOG1 (mitogen-activated protein kinase): acts upstream of or within, IEA
- PTC6 (type 2C protein phosphatase): acts upstream of or within, IEA

GO term: regulation of aerobic respiration
Any process that modulates the frequency, rate or extent of aerobic respiration.
Identifier: GO:1903715
Parent terms: is a regulation of cellular respiration
Regulates: regulates aerobic respiration
